Structure: myometrium outer longitudinal smooth muscle layer
Species: Mus musculus
Database: Alliance of Genome Resources curated wild-type expression
Identifier: EMAPA:36459
Parent terms: part of myometrium
Aspect: anatomical structure

Genes expressed here (8):
- Acta2 (actin alpha 2, smooth muscle, aorta): (TS28, immunohistochemistry) PMID:26721931
- Penk (preproenkephalin): (TS28, RNA in situ) PMID:9746745
- Pthlh (parathyroid hormone-like peptide): (TS28, RNA in situ) PMID:8840192
- Oprm1 (opioid receptor, mu 1): (TS28, RNA in situ) PMID:9746745
- Fgf2 (fibroblast growth factor 2): (TS28, immunohistochemistry) PMID:7734143
- Gja1 (gap junction protein, alpha 1): (TS28, immunohistochemistry) PMID:32667624
- Oprk1 (opioid receptor, kappa 1): (TS28, RNA in situ) PMID:9746745
- Ddr1 (discoidin domain receptor family, member 1): (TS28, immunohistochemistry) PMID:11283268
